Transcription factor: NEUROG3 (neurogenin 3)
Species: Homo sapiens
Database: ChEA3 tissue library, lung
Content: genes co-expressed with the factor in samples of this tissue

Co-expressed genes (300):
SOX1 SPHKAP KRTAP5-3 UBTFL3 ISL1 NKX2-2 GRP TCEAL2 GSTM3P1 NOL4 PRDM12 GPR6 ELAVL4 STMN1 TCEAL5 LINC03052 MBNL3 ASXL3 HMGN2 ASCL1 AC079395.1 FABP7 TAGLN3 CBLN1 HES6
PPFIA4 SLC36A4 PROX1 ENO2 SEC11C ST18 RP11-440D17.2 AMPH PSIP1 RASSF6 KCNH8 LRFN5 SLIT1 DCX GRIP1 MAGEL2 AC016717.1 TMEM151B PLEKHG4B KANK4 BTBD17 ILDR2 SH3GL2 MEST RIMBP2
INSM1 CCDC177 CBFA2T2 DNAJC6 RP11-404J24.1 PDX1 TTBK1 DLL1 RGS8 BARX1 FAM131B TMEM179 CLVS2 RIMS3 ELAVL3 ZMYM2 PRR36 BEND5 KIF19 FAM163B LONRF2 SYT1 TUBA1A UNC79 KIF5A
RIT2 HOXD10 SRSF10 STXBP5L COL22A1 NLGN4X BEX1 SNCAIP KLHL14 SMAD9 NEXMIF HP1BP3 CKAP2 HMGB2 NRN1 KCNMB2 CDKN2C DLL3 CDK5R1 PHF10 SEPTIN3 RP11-440D17.1 RTL5 RP11-67H24.1 TMSB15A
TUBA1B SHD USP1 ASPDH ADAMTSL1 GDAP1L1 ST8SIA3 GSE1 ZMAT4 KRTAP5-8 CELSR3 MARCHF6 RBBP4 RAD21 GAL3ST3 TOX3 MAPT CHD5 BRSK2 TP73 RHBDL3 GLCCI1 PPM1E SYT10 NXPE2
ACTL6B ARHGEF7 NASP ATCAY ADD2 ADAM22 PNMA2 RIMS4 LIN7A PIANP KSR2 SNAP91 GNB1 FOXG1 GRIK3 UBE2QL1 MT3 ZNF711 CA8 KCNH5 GDAP1 UBTFL5 SYP SULT4A1 NONO
PCDHA2 KCNB2 MAP6 CTD-2537I9.19 AC009336.19 MTMR7 SPMAP2 RPS11P6 UNC5A RUMY2 RAB9B C2CD5 CCNE2 RP11-382B18.6 NYAP2 CDH22 KCNC1 MARK1 FNDC5 XPO4 BSN AVPR1B ATP2B3 TCP11X2 MARCKSL1
RP5-944M2.4 ARHGEF10 DNM1P50 KCNH3 PSD ILF3 AKT3 AC133104.2 NSD3 PFKFB2 FGF17 CADM1 FBLN7 PTMS SNX18P9 IRX2 HOOK1 RSF1 CELF3 CHD7 MTCL3 KDM3A IRX1 ATXN7L3B RP11-195B21.3
ABLIM2 GDI1 KDM1A RP11-540B6.3 SNAP25 BRSK1 GTF2IP4 SIX1 DUSP26 DLGAP3 CCDC92B SRSF11 C2CD4C MAGED4B CEP63 INA SMOC2 SCG3 HGFAC BEST3 CYCSP8 EMX1 HCN3 TRIM3 WRAP73
DBH PGAP1 STXBP1 CCNA1 ASPM EFNB3 TMEM74 IPO9 DIRAS1 MEX3A NKAIN2 CBX2 PHYHIP SLC8A2 DEK PCP4 FUT9 PAXBP1 PLPPR5 ZDHHC20P3 TBC1D3D TMEM121B RP3-403A15.5 TOPBP1 CTNNA2
SIX2 ATP4A BCOR DDC SLC6A3 PNMA8A GKAP1 DPYSL5 PEG10 RNF183 HOXA9 UBL4B NUAK1 PDZD4 NUCKS1 VWA5B2 GSX1 RP11-1114A5.6 TMOD2 NUF2 MAP6D1 SCN8A CRMP1 TXNDC16 ZBTB18
ST8SIA2 RAB39A HOXD9 DUX4L8 HNRNPR CHRM4 RRM1 NKAIN1 TRIM44 PARP1 HDAC2 TRIM9 RTN3 TPD52 ARHGAP33 MAST1 HMGN1 LBX1 SATL1 SRP9 DMRTA2 RP5-1120P11.4 AC240274.1 TOP2A TCF12
